FOXB2 (forkhead box B2)
Homo sapiens, ChEA3 tissue library, colon

Content: genes co-expressed with the factor in samples of this tissue

Co-expressed genes (300):
RP4-630C24.1, RP11-731D1.3, OR5C1, CTD-3236F5.1, RP11-457D20.2, RNF11P2, RP5-827A12.2, RP11-138C24.2, RP11-338L22.3, RP11-368J21.4, TRBV22OR9-2, PTTG1P1, CTB-113I20.1, RP11-812I20.2, MARCKSL1P1, NT5CP2, RP11-49K24.9, RP11-316K19.3, RP11-167P22.4, RP11-458I4.2, CTD-2542C24.14, HIGD1AP17, RP11-368J22.2, RP5-1073F15.1, RP11-864J10.2,
CSNK1G2P1, AC024067.1, PXDNL, CH17-472G23.1, NOS2P4, FEZF2, KBTBD13, AC006461.2, RP11-137L10.5, ZMYND19P1, CDCA4P1, CTC-507E2.2, ELOA2, AC004854.5, RP11-47A17.2, FTH1P14, ZBTB12BP, CTD-3145H4.1, RP11-673D15.7, DUX4L34, RP4-799G3.2, RP3-521E19.3, RP3-340B19.5, NECAP1P2, NDUFB4P6,
RPL5P13, MTCYBP21, FABP5P14, RP11-351O1.4, NIP7P3, CYP2D8P, FAM8A4P, TGIF1P1, AL049758.2, TRBV29OR9-2, H3P26, CH17-164J11.1, RP11-91P24.3, H1-7, HMGB1P23, ZNRF2P1, RP13-128O4.3, RP11-644F5.12, PLEKHG7, RP11-667K14.8, RP11-958N24.1, AC009303.3, RP11-71C5.2, NUTM1, MTRNR2L13,
CDCA4P2, TRAV18, AVPR2, RP11-346C16.1, RP11-136C24.3, SCTR, TNRC18P1, MTRNR2L7, TYRO3P, RP11-272L13.2, BNIP3P42, AP000857.2, CTC-470E21.1, RP11-177N22.2, AC007312.3, RP11-427P5.2, TBC1D8, CTD-3199J23.6, GS1-115G20.2, RP11-379I19.2, PRSS42P, RP11-820K3.4, RP11-417N10.5, AC008171.1, RP11-1223D19.5,
HNRNPA1P17, RP11-241F15.9, PHB1P5, HNRNPA1P14, CDCA4P4, RP11-48O20.5, POLR3DP1, TMEM190, UBL5P2, SH3GL1P2, SPATA46, KCNG2, AHCYP8, OSTCP5, YRDCP1, SIPA1L3, RP11-142I2.1, PKD1P5, DNAH1, RP11-1212A22.1, MTND6P18, RP11-459O16.7, PRSS48, ZZEF1, SEBOX,
KRT17P7, TOMM20L, ARSDP1, SLC68A2P, COX5BP3, OR2A15P, OMP, ZFYVE28, RP4-809F4.1, GCNT7, RP11-1081K18.1, RP4-620E11.4, RP11-182I10.1, CRYBB2, RPSAP75, RP11-125F14.2, MYBPC1, CTD-2275D10.2, SLC6A7, GAS2L2, TRAJ23, DOT1L, NDUFAF4P4, GAPDHP54, RP11-181D18.4,
RP11-629F19.1, RP5-867C24.1, PKD1P1, RP11-7G12.2, RP11-12A20.10, RNF207, ZBTB7B, RP11-550I24.3, MICAL3, MTRNR2L9, AC007000.10, RP11-173G21.1, SUMO2P8, KCNG3, RP11-677N16.1, CUL3, CARM1LP, EIF4HP2, RP4-798A17.5, PDE9A, RP11-293B7.1, AC017078.1, ELOBP4, EXD3, OR4F7P,
RP11-265D19.6, GUSBP9, RP11-18B3.3, FBXW5, COL20A1, KCNA6, RP11-467L13.4, RREB1, ULK3, PPARGC1B, RP11-756D7.1, RP11-250H24.2, RNFT1P2, SKOR2, RP11-451H23.1, RP11-116B19.2, ARL13A, EYA1, MYO7B, RP1-190J20.2, PVRIG2P, MIDEAS, RP11-5P18.1, SNRPGP4, RP11-172C16.4,
CAP2P1, RP11-114G11.3, RNF152, STMN1P1, MICAL2, TLX2, PHB1P8, SNX21, MTND4P19, HHIPL1, CABIN1, ATP6V0CP3, RP11-231C14.5, GPRIN2, PKD1, SLC26A1, OPLAH, GULOP, RP11-219A15.1, RP11-3K24.3, MTND2P11, RP11-209D20.2, OR2S1P, RP11-3B7.7, RP3-355L5.3,
RP11-479I16.2, TFCP2L1, MYO15B, POU5F1P5, SPACA4, RP3-419C19.2, INF2, GS1-124K5.12, TJP3, AC069063.1, ATP5PDP4, RP11-768G7.1, CHRNG, RP11-1J11.1, POU5F1, RP11-235E17.2, RP11-139K1.2, PIGZ, RP11-157K17.5, SNX18P9, SHROOM1, FAM53A, NPAP1P4, TAF9BP2, SPRY3,
GAK, RPL3P6, PNMA6B, RP11-424C20.2, PACS2, RTEL1P1, SCAP, CYCSP38, RP11-521D12.4, ZNF135, DTX2P1, PLEKHM1P1, PLA2G4F, CDC42BPG, MROH1, CAPN15, C1orf159, SPATA31C2, MAGI3, PC, RP11-275F13.3, AKR7A2P1, RP11-51I5.1, CTD-2561J22.3, CH17-248H7.3,
C4orf50, HNRNPA1P31, EPS8L2, NRN1L, AC002366.3, OR1K1, AC069213.4, SERBP1P6, RP11-274B21.5, RP11-228M15.1, OR6L2P, OAF, RP11-269G24.7, HECTD4, MAST2, AC005086.3, ITPR3, PLEKHA7, MUC20P1, LSM3P4, RP11-426K3.1, FOSL2, RP1-179N16.3, NPAS2, SMG1P5
